hsa04960 Aldosterone regulated sodium reabsorption
Homo sapiens, miEAA, miRWalk Pathways mature

microRNAs (91):
hsa-let-7a-5p, hsa-let-7b-5p, hsa-let-7e-5p, hsa-let-7g-5p, hsa-miR-1-3p, hsa-miR-100-5p, hsa-miR-10a-5p, hsa-miR-10b-5p, hsa-miR-122-5p, hsa-miR-124-3p, hsa-miR-125a-5p, hsa-miR-125b-5p, hsa-miR-126-3p, hsa-miR-128-3p, hsa-miR-1296-5p, hsa-miR-133a-3p, hsa-miR-135a-5p, hsa-miR-143-3p, hsa-miR-145-5p, hsa-miR-148a-3p, hsa-miR-148b-3p, hsa-miR-152-3p, hsa-miR-155-5p, hsa-miR-15b-5p, hsa-miR-16-5p,
hsa-miR-17-3p, hsa-miR-17-5p, hsa-miR-181a-5p, hsa-miR-181c-5p, hsa-miR-185-5p, hsa-miR-186-5p, hsa-miR-18a-3p, hsa-miR-18a-5p, hsa-miR-191-5p, hsa-miR-192-5p, hsa-miR-193b-3p, hsa-miR-196a-5p, hsa-miR-197-3p, hsa-miR-199a-3p, hsa-miR-19b-3p, hsa-miR-21-5p, hsa-miR-217-5p, hsa-miR-221-3p, hsa-miR-222-3p, hsa-miR-223-3p, hsa-miR-23b-3p, hsa-miR-24-2-5p, hsa-miR-24-3p, hsa-miR-26a-5p, hsa-miR-26b-5p,
hsa-miR-27a-3p, hsa-miR-28-5p, hsa-miR-296-3p, hsa-miR-29a-3p, hsa-miR-29b-3p, hsa-miR-29c-3p, hsa-miR-30a-5p, hsa-miR-30c-5p, hsa-miR-30d-5p, hsa-miR-320a-3p, hsa-miR-320b, hsa-miR-330-5p, hsa-miR-331-3p, hsa-miR-335-5p, hsa-miR-33a-5p, hsa-miR-340-5p, hsa-miR-346, hsa-miR-34a-5p, hsa-miR-374b-5p, hsa-miR-375-3p, hsa-miR-376a-3p, hsa-miR-423-3p, hsa-miR-423-5p, hsa-miR-483-5p, hsa-miR-484,
hsa-miR-505-3p, hsa-miR-615-3p, hsa-miR-622, hsa-miR-652-3p, hsa-miR-7-5p, hsa-miR-744-5p, hsa-miR-760, hsa-miR-766-3p, hsa-miR-769-5p, hsa-miR-92a-3p, hsa-miR-92b-3p, hsa-miR-93-3p, hsa-miR-93-5p, hsa-miR-96-5p, hsa-miR-98-5p, hsa-miR-99a-5p
